LYN (LYN proto-oncogene, Src family tyrosine kinase)
Homo sapiens, KEA3, PhosD.All library

Content: substrates predicted by PhosD

Predicted substrates (772):
ABCA1, ABI1, ABL1, ABL2, ACTN1, ACTN4, ADNP, AFDN, AFG3L2, AGAP2, AIRE, AJUBA, AKAP13, AKAP8, AKT1, AKT3, ALK, AMPH, ANK1, ANKRD28, ANKRD54, APAF1, APBB1, ARAF, ARHGAP21,
ARHGAP32, ARHGEF11, ARHGEF16, ARHGEF2, ARHGEF5, ARHGEF7, ARR3, ARRB1, ARRB2, ASAP1, ASAP2, ASB1, ASB2, ASB8, ATF2, ATP5F1B, ATR, AURKA, AURKB, AXL, BAIAP2, BANK1, BARD1, BCAR1, BCL11A,
BCL11B, BCR, BDP1, BIN1, BIRC2, BLK, BLNK, BMI1, BMX, BRAF, BRCA1, BRSK1, BTK, BTLA, BUB1, CABP1, CABP2, CALU, CAMK2A, CAMK2B, CAMKK2, CAPN1, CAPN2, CARD11, CARD9,
CASP1, CASP10, CASP14, CASP2, CASP3, CASP4, CASP6, CASP7, CASP8, CASP8AP2, CASP9, CASS4, CASZ1, CBL, CBLB, CBLC, CBLL1, CCAR1, CD19, CD22, CD28, CD2AP, CD300LF, CD33, CD38,
CD3E, CD4, CD79A, CD79B, CD8A, CDC5L, CDC6, CDC7, CDK1, CDK11A, CDK11B, CDK16, CDK17, CDK18, CDK2, CDK4, CDK7, CDK9, CDKL2, CDKN2A, CDKN2C, CEACAM1, CEP170, CFLAR, CFTR,
CHD3, CHD4, CHD7, CHEK1, CHEK2, CHUK, CISH, CLIP3, CNTN2, COP1, CPNE1, CRADD, CRK, CRKL, CSF1R, CSF2RA, CSF2RB, CSK, CSNK1A1, CSNK1D, CSNK1G2, CSNK2A1, CSNK2A2, CTTN, CUX1,
CUX2, CYTH1, DAB1, DAB2, DAG1, DAPK1, DAPP1, DBNL, DCLK2, DCUN1D1, DDR1, DEDD, DEDD2, DGKZ, DHX15, DIDO1, DLG4, DNM1, DNM2, DNMT1, DNMT3B, DOK1, DOK2, DOK3, DTX3,
DUSP15, DUSP3, DYNC1H1, DYRK1B, DYRK3, ECT2, EEF2K, EFS, EGFR, EGR1, EIF2AK2, EIF2S1, EPB41L1, EPB41L2, EPB41L3, EPHA1, EPHA2, EPHA5, EPHA8, EPHB1, EPHB2, EPHB3, EPHB4, EPOR, ERBB2,
ERBB3, ERBB4, ESYT1, EVL, EZH2, EZR, FADD, FAS, FASN, FCAR, FCGR1A, FCGR2A, FCGR2B, FCGR2C, FCGR3A, FCHSD2, FCRL3, FER, FGFR1, FGFR2, FGFR3, FGFR4, FGR, FHL1, FHL2,
FLG, FLNA, FLNB, FLNC, FLT1, FLT3, FLT4, FN1, FNBP1, FOXP1, FRS2, FSD1, FSD1L, FXR1, FYB1, FYN, GAB1, GAB2, GAB3, GAPDH, GHR, GIT1, GLUD1, GPN1, GRAP,
GRAP2, GRB2, GRB7, GRK5, GSK3A, GSK3B, GTF2H1, HADHA, HAT1, HCK, HCLS1, HDAC6, HDLBP, HECW2, HIC1, HIPK1, HIPK4, HIVEP2, HLA-DRA, HLA-DRB1, HLA-DRB3, HLA-DRB4, HLA-DRB5, HLCS, HMBOX1,
HNF1A, HNRNPK, HOXA10, HOXB7, HOXC4, HPCA, HRNR, HSD3B7, IBTK, ICAM1, IFI16, IFNAR1, IGF1R, IGSF8, IKBKB, IKBKE, IL2RB, IL2RG, IL3RA, IL4R, IL6ST, IL7R, ILK, ING1, INPP5D,
INPPL1, INSR, IRAK1, IRF8, IRS1, IRS2, IRS4, ITCH, ITK, ITSN1, ITSN2, JAK1, JAK2, JAK3, KANK1, KANK2, KANK4, KAT5, KAT8, KCND3, KDM1A, KDR, KHDRBS1, KHDRBS2, KHDRBS3,
KIF1C, KIR2DL3, KIT, KLF1, KLF11, KMT2E, KSR1, L1CAM, LATS1, LCK, LCP2, LDHA, LDHB, LIFR, LIG1, LIG3, LIMA1, LIMK1, LIMS1, LMO4, LMO7, LRIG1, LRRK1, LRRK2, LTK,
LY86, LYN, MALT1, MAP2, MAP2K1, MAP2K2, MAP2K5, MAP3K11, MAP3K14, MAP3K2, MAP3K20, MAP3K3, MAP3K4, MAP3K5, MAP3K7, MAP4K1, MAP4K2, MAPK1, MAPK10, MAPK12, MAPK13, MAPK14, MAPK3, MAPK7, MAPK8,
MAPKAPK2, MAPKAPK3, MAPKAPK5, MARK1, MARK2, MARK3, MARK4, MATK, MATR3, MAZ, MCM2, MCM4, MCM5, MCM6, MCM7, MCM8, MCRS1, MDC1, MDM4, MELK, MERTK, MET, MEX3B, MIB1, MINK1,
MKI67, MLKL, MNAT1, MNDA, MPIG6B, MPRIP, MSL2, MST1R, MTA1, MTA2, MTOR, MYB, MYCBP2, MYD88, MYLK2, MYO1E, MYO7A, MYOF, NAA10, NCAM1, NCK1, NCK2, NCOR1, NEDD4L, NEDD9,
NEK1, NEK6, NFAM1, NFAT5, NFATC1, NFATC2, NFATC4, NFKB1, NFKBIA, NFKBIB, NKX2-5, NLK, NLRC4, NMT1, NOD1, NOL3, NOSIP, NOTCH1, NOTCH3, NPHS1, NSD2, NSFL1C, NTRK1, NTRK2, NTRK3,
NUCB1, NUCB2, NUFIP1, NXF1, ORC1, ORC4, OSBP, OSBPL11, OSTF1, OTUD7B, PACSIN1, PACSIN2, PACSIN3, PAK1, PAK2, PAK4, PAK5, PAK6, PAX8, PBK, PCBP1, PCBP2, PCGF3, PCGF5, PDCD6,
PDGFRA, PDGFRB, PDPK1, PEA15, PEAK1, PECAM1, PHLDB2, PIAS3, PIDD1, PIGR, PIK3AP1, PIK3C2B, PIK3CA, PIK3CB, PIK3CG, PIK3R1, PIK3R2, PIK3R3, PILRA, PKM, PKMYT1, PKN2, PLA2G4B, PLCG1, PLCG2,
PLD1, PLD2, PLEKHH2, PLEKHO1, PLK1, PLXNB1, PLXNB2, PML, PNKP, POT1, POU5F1, PPP1R8, PRAM1, PRKAA1, PRKAA2, PRKACA, PRKACB, PRKCA, PRKCB, PRKCD, PRKCE, PRKCI, PRKCQ, PRKCZ, PRKD1,
PRKD3, PRKDC, PRKG2, PRMT2, PRMT3, PSMC5, PSMD10, PTK2, PTK2B, PTP4A3, PTPN1, PTPN11, PTPN13, PTPN14, PTPN22, PTPN3, PTPN6, PTPRB, PTPRG, PTPRJ, PTPRK, PTPRO, PXN, PYCARD, QKI,
RAD17, RAF1, RAG1, RAI14, RALGPS2, RASA1, RASAL3, RBM10, RDX, RELA, RELB, REPS2, RET, RFC4, RFFL, RGS3, RIMS2, RIN1, RIN3, RIOK2, RIPK1, RIPK2, RIPK3, RNF11, RNF111,
RNF185, RNF2, RNF34, RNF7, ROS1, RPA1, RPA2, RPA3, RPL8, RPS11, RPS3, RPS6KA1, RPS6KA2, RPS6KA3, RPS6KA5, RPS6KB1, RPS6KB2, RSF1, RUNX1, RUNX2, RUVBL1, RUVBL2, RYK, RYR1, S100A6,
SAMSN1, SCN5A, SF1, SF3A2, SFN, SGK1, SH2B2, SH2B3, SH2D1A, SH2D1B, SH2D2A, SH2D3C, SH2D4A, SH3BP2, SH3BP4, SH3GL1, SH3GL2, SH3GL3, SH3GLB1, SH3KBP1, SHANK2, SHANK3, SHB, SHC1, SHOX,
SIGLEC10, SIGLEC11, SIGLEC12, SIK1, SIK2, SIRPA, SIRPB1, SIX3, SKAP1, SKAP2, SLA, SLA2, SLAMF1, SLAMF6, SLC4A1, SLC4A1AP, SMAD3, SMARCAD1, SMARCC2, SMURF1, SNCAIP, SNX18, SOCS2, SOCS7, SORBS1,
SORBS2, SORBS3, SOS1, SOS2, SP1, SPATS2L, SPR, SPTA1, SPTAN1, SPTBN1, SQSTM1, SRC, SRGAP1, SRGAP2, SSBP1, STAM, STAP2, STAT1, STAT3, STAT5A, STAT5B, STAT6, STK11, STK24, STK25,
STK33, STK38, STK4, SUPT6H, SUZ12, SYK, TAOK2, TBC1D4, TBK1, TEC, TEK, TERF1, TERF2IP, TGFBR1, TGFBR2, TJP2, TLN1, TNFRSF10A, TNFRSF10B, TNFRSF1A, TNK1, TNK2, TNNC1, TNS1, TNS4,
TONSL, TOPORS, TP53, TP53BP2, TP63, TP73, TPTE2, TRADD, TRAF2, TRAF3, TRAF4, TRAF6, TRAIP, TREML1, TRIM21, TRIM28, TRIM32, TRIM63, TRIM8, TRIP10, TRPC3, TRPM7, TRPV1, TRPV4, TSFM,
TSSK2, TTN, TYK2, TYRO3, UBA1, UBAC1, UBASH3A, UBASH3B, UHRF2, UNC119, USP16, USP24, USP25, USP32, USP45, VAV1, VAV2, VAV3, VCAM1, VCP, WAS, WEE1, WNK1, WWOX, XIAP,
YBX1, YES1, YWHAB, YWHAE, YWHAG, YWHAH, YWHAQ, YWHAZ, ZAP70, ZBTB16, ZBTB25, ZEB2, ZFPM2, ZHX1, ZHX2, ZNF189, ZNF423, ZNF512B, ZNF577, ZNF596, ZNF827, ZNF839
